Gene list: nadph oxidase complex
Species: Homo sapiens
Database: Harmonizome dataset COMPARTMENTS Curated Protein Localization Evidence Scores
Description: A enzyme complex of which the core is a heterodimer composed of a light (alpha) and heavy (beta) chain, and requires several other water-soluble proteins of cytosolic origin for activity. Functions in superoxide generation by the NADPH-dependent reduction of O2. (Gene Ontology, GO_0043020)
Set type: cellular component
Association: protein-cellular component associations by integrating evidence from manual literature curation
Measurement: association by literature curation

Genes (11):
NCF1C, NCF4, NCF1, NOXO1, NCF2, NOX1, CYBA, CYBB, NOXA1, NOX4, NOX3
